decreased sequestered calcium level
Schizosaccharomyces pombe, PomBase single-locus phenotype annotations

A cell phenotype observed in the vegetative growth phase of the life cycle in which the amount of calcium ion determined to be sequestered in a cell is lower than normal.

Identifier: FYPO:0001950
Synonyms: decreased cellular sequestered calcium level; decreased levels of sequestered calcium; decreased sequestered calcium ion level; decreased sequestered calcium level during vegetative growth; reduced sequestered calcium level
Parent terms: is a decreased cellular calcium level

Genes whose perturbation gives this phenotype (1):
- cta3 (P-type calcium transport ATPase Cta3): cta3delta (deletion, Substance quantification) PMID:2145281; cta3delta (deletion, Substance quantification) PMID:1323458
